# G361

Organism: Homo sapiens
Source: Harmonizome dataset CCLE Cell Line Gene Mutation Profiles
Set type: cell line
Association: gene-cell line associations by mutation of gene in cell line
Measurement: gene mutation by hybrid capture sequencing

Homo sapiens (human); skin; malignant melanoma cell line; established from a 31 year old caucasian male. (BRENDA Tissue and Enzyme Source Ontology, BTO_0001584)

Genes (87):
- FOXP1 (forkhead box P1)
- EPHA10 (EPH receptor A10)
- GRIA3 (glutamate ionotropic receptor AMPA type subunit 3)
- NACA (nascent polypeptide associated complex subunit alpha)
- ERCC3 (ERCC excision repair 3, TFIIH core complex helicase subunit)
- MYLK (myosin light chain kinase)
- MAP3K6 (mitogen-activated protein kinase kinase kinase 6)
- MAML2 (mastermind like transcriptional coactivator 2)
- DNAH8 (dynein axonemal heavy chain 8)
- RPS6KA5 (ribosomal protein S6 kinase A5)
- NFIA (nuclear factor I A)
- ITPR2 (inositol 1,4,5-trisphosphate receptor type 2)
- DIABLO (diablo IAP-binding mitochondrial protein)
- TTN (titin)
- VEGFC (vascular endothelial growth factor C)
- BMP4 (bone morphogenetic protein 4)
- NR1H2 (nuclear receptor subfamily 1 group H member 2)
- NCAM1 (neural cell adhesion molecule 1)
- NEXMIF (neurite extension and migration factor)
- PDE4DIP (phosphodiesterase 4D interacting protein)
- PIK3C2G (phosphatidylinositol-4-phosphate 3-kinase catalytic subunit type 2 gamma)
- EPHA8 (EPH receptor A8)
- CTNNA2 (catenin alpha 2)
- PAX3 (paired box 3)
- MAP3K19 (mitogen-activated protein kinase kinase kinase 19)
- PIM3 (Pim-3 proto-oncogene, serine/threonine kinase)
- TRPS1 (transcriptional repressor GATA binding 1)
- ILK (integrin linked kinase)
- LIMK1 (LIM domain kinase 1)
- TMEM123 (transmembrane protein 123)
- ACACA (acetyl-CoA carboxylase alpha)
- PTPRT (protein tyrosine phosphatase receptor type T)
- NPR1 (natriuretic peptide receptor 1)
- AKAP6 (A-kinase anchoring protein 6)
- PTK2B (protein tyrosine kinase 2 beta)
- SCARA5 (scavenger receptor class A member 5)
- PCDH15 (protocadherin related 15)
- MAPKBP1 (mitogen-activated protein kinase binding protein 1)
- CEP43 (centrosomal protein 43)
- HNF1A (HNF1 homeobox A)
- ALPK2 (alpha kinase 2)
- ADAM28 (ADAM metallopeptidase domain 28)
- MAST1 (microtubule associated serine/threonine kinase 1)
- SACS (sacsin molecular chaperone)
- BUB1 (BUB1 mitotic checkpoint serine/threonine kinase)
- PLD1 (phospholipase D1)
- TSC2 (TSC complex subunit 2)
- EDN1 (endothelin 1)
- EIF4E (eukaryotic translation initiation factor 4E)
- WEE2 (WEE2 oocyte meiosis inhibiting kinase)
- STK11 (serine/threonine kinase 11)
- RPS6KA1 (ribosomal protein S6 kinase A1)
- EPHA6 (EPH receptor A6)
- AKAP9 (A-kinase anchoring protein 9)
- BRAF (B-Raf proto-oncogene, serine/threonine kinase)
- ARHGAP29 (Rho GTPase activating protein 29)
- LATS2 (large tumor suppressor kinase 2)
- PRKD3 (protein kinase D3)
- SPEG (striated muscle enriched protein kinase)
- STK40 (serine/threonine kinase 40)
- NPM1 (nucleophosmin 1)
- STAT1 (signal transducer and activator of transcription 1)
- OBSCN (obscurin, cytoskeletal calmodulin and titin-interacting RhoGEF)
- STK31 (serine/threonine kinase 31)
- MAPKAPK3 (MAPK activated protein kinase 3)
- ISG15 (ISG15 ubiquitin like modifier)
- MAP2K5 (mitogen-activated protein kinase kinase 5)
- MYO18B (myosin XVIIIB)
- TNIK (TRAF2 and NCK interacting kinase)
- CDK11B (cyclin dependent kinase 11B)
- MAML3 (mastermind like transcriptional coactivator 3)
- GRK4 (G protein-coupled receptor kinase 4)
- MAP2K3 (mitogen-activated protein kinase kinase 3)
- ALK (ALK receptor tyrosine kinase)
- ADAM17 (ADAM metallopeptidase domain 17)
- HIF1A (hypoxia inducible factor 1 subunit alpha)
- MAP3K1 (mitogen-activated protein kinase kinase kinase 1)
- BCR (BCR activator of RhoGEF and GTPase)
- PPM1E (protein phosphatase, Mg2+/Mn2+ dependent 1E)
- MAF (MAF bZIP transcription factor)
- AMER1 (APC membrane recruitment protein 1)
- FLI1 (Fli-1 proto-oncogene, ETS transcription factor)
- CD79A (CD79a molecule)
- BIRC6 (baculoviral IAP repeat containing 6)
- SORL1 (sortilin related receptor 1)
- DRD2 (dopamine receptor D2)
- MECOM (MDS1 and EVI1 complex locus)
